trabecular layer
Danio rerio, Alliance of Genome Resources curated wild-type expression

The layer of the myocardium composed of projections of contractile myocytes.   The trabecular layer is bounded internally by the endocardium.  Unlike the trabeculations of higher vertebrates, both atrial and ventricular trabeculae of the zebrafish have more strut-like character, and are more uniform without apparent regional differences.

Identifier: ZFA:0005059
Parent terms: is a anatomical entity; is a portion of tissue; part of myocardium
Child terms with annotated genes: trabecular layer of ventricle (5); trabecular layer of the atrium (1)
Aspect: zebrafish anatomy

Genes expressed here (8):
- col11a1a (collagen, type XI, alpha 1a): (Hatching:Long-pec, RNA in situ) PMID:20647059; (Larval:Protruding-mouth, RNA in situ) PMID:20647059
- col11a2 (collagen, type XI, alpha 2): (Hatching:Long-pec, RNA in situ) PMID:20647059; (Larval:Protruding-mouth, RNA in situ) PMID:20647059
- nppa (natriuretic peptide A): (Adult, RT-PCR) PMID:29196619
- bglap (bone gamma-carboxyglutamate protein): (Larval:Days 21-29, RNA in situ) PMID:16458082
- col2a1a (collagen, type II, alpha 1a): (Larval:Protruding-mouth, RNA in situ) PMID:17471504
- mgp (matrix Gla protein): (Larval:Days 7-13, RNA in situ) PMID:16458082
- hey2 (hes related family bHLH transcription factor with YRPW motif 2): (Adult, RT-PCR) PMID:29196619
- mstnb (myostatin b): (Adult, RT-PCR) PMID:29196619

Further genes annotated to more specific terms (5):
irx1a, tcf21, tnni1b, meis2b, gja5a
